Organism: Drosophila melanogaster
Source: Alliance of Genome Resources disease annotations
Evidence codes: IEA electronic annotation

Associated genes (2):
- Tak1 (TGF-beta activated kinase 1): implicated via orthology, IEA based on MAP3K7 (Hsa)
- Takl1 (Tak1-like 1): implicated via orthology, IEA based on MAP3K7 (Hsa)

Disease: mitral valve insufficiency
Backflow of blood from the LEFT VENTRICLE into the LEFT ATRIUM due to imperfect closure of the MITRAL VALVE. This can lead to mitral valve regurgitation.
Identifier: DOID:11502
Synonyms: congenital insufficiency of mitral valve; congenital mitral insufficiency; congenital mitral malformation; congenital mitral regurgitation; mitral incompetence; mitral insufficiency
Parent terms: is a mitral valve disease
